Organism: Homo sapiens
Source: ChEA3 tissue library, cervix
Content: genes co-expressed with the factor in samples of this tissue

Co-expressed genes (300):
IRX5, CBX4, DRD4, TLX3, AMH, FOXO6, ZNF628, RTN4R, CBX8, RP11-80H5.5, POLRMTP1, FAM174C, LRFN1, SLC25A1, SELENOO, SNCG, RP1-169K13.3, ATP6V0C, MCAT, MMP15, ZIC2, MAPK4, RPRM, ZNF296, MRPS34,
AC005559.3, NKX2-1, ISL2, PIK3R2, HCN2, SLC25A22, CDKN2A, WBP2, SOX18, CTU1, ALKBH7, PDXP, PVRIG2P, BIN1, MNX1, DUSP8, NICOL1, CXXC1, IRF2BP1, CCDC107, HEY2, DLX3, NHERF1, EFNA2, ADAT3,
INPP5J, SDF2L1, ADM5, RHOV, DLX2, PLPPR2, DDX54, ERF, MLF2, TMEM160, NR2F6, CLPTM1, CBFA2T3, CDR2L, CXXC5, ERG, SLC7A5, SAP25, USP5, NHLH1, CCNO, RTN4RL1, DISP1, PRR7, PGP,
AKT1S1, MIF, CSAG4, ADAMTSL5, BARX1, RP11-313M3.1, GNG13, UNK, ZGLP1, MYL11, RHBDL1, GJD3, CEBPA, RTN4RL2, SOX12, RNF126, PRRX2, PTMS, FSCN1, HSPB7, CH507-9B2.2, PWP2, CASKIN2, MRPL23, RP5-1061H20.3,
BORCS6, LAGE3, AL034550.1, CKB, EXOSC4, HPD, CTXN1, MRPL41, DLX1, AF277315.13, TESK1, POLR2L, LRRC26, USP2, STRN4, KLHL38, B4GALNT4, WNT6, TRIP6, ICAM5, ABTB2, ATG4D, PNKD, FBXL15, OTX1,
CBX2, GRINA, RP11-342M3.2, HIC2, EMC6, AC112497.1, CTAG2, TSR3, PDF, NPTX1, POLDIP3, TEAD4, C6orf136, KIF26A, IGSF8, KREMEN2, SIX2, PLIN4, CPLX1, CD70, IGHVII-44-2, NDUFAF8, ARHGDIA, TRABD, MAP2K7,
NPR1, BPIFB4, LTBR, P2RY11, MT-ND1, UBALD1, FZD2, ENTREP3, G6PD, PAGE1, DCXR, ROGDI, PEMT, GCAT, SDF4, FOXL2, AKAP8P1, CYB5R3, MPV17L2, GADD45GIP1, MCIDAS, GAS2L1, PHLDA2, RANBP3, ZNF598,
ROR2, CLIC3, GPR37, DNMT3L, DAGLA, IDH3G, ZNRF2P1, RNASEK, INO80E, NKX2-8, PUF60, GAMT, FYN, FGFRL1, BSG, FAM171A2, METTL26, USF2, PTBP1, MGAT5B, S1PR5, SCYL1, SP8, POR, LY6E,
TTLL12, CACTIN, TRIM6-TRIM34, MRPL38, SYT7, SGCA, STXBP1, CHKB-CPT1B, CCDC116, MON1A, SERPINH1, GET3, ABCD1, AC009133.22, VKORC1, CEP131, ETV2, HUS1B, RP11-540D14.8, CACNG3, LMAN2, ATN1, NRARP, LONP1, RAB5C,
DMPK, LYPD3, UBE2O, BICRA, TRAF7, SNRNP70, ALG3, DNMT3B, CCDC137, CITED4, PALMD, CSNK1G2, MRPL4, RPL36, NAA38, PELP1, FZD9, REEP6, MPND, TFAP2A, GALR3, DPM3, LMO1, GRAMD4P8, RPLP2,
RAD51L3-RFFL, CCER2, FRAT2, NRGN, PWWP2B, MRPL34, DCAF15, BPIFA2, IQSEC2, GPS1, GALR2, SLC25A39, RP11-174O3.1, MRTFA, UCN, KLF18, COMTD1, YIF1B, NYX, NR1H2, ISM1, CSAG1, TESC, REXO1, GIP,
DDA1, SELENOM, UBE2M, HRCT1, STRA13, SLC39A3, AC009299.5, SSBP3, INO80B, HOXD11, GJC2, PRG2, HOXC6, ABCC11, FOXA1, RP1-179P9.3, RP5-862P8.3, CAMK2N2, CTD-2410N18.5, SBK2, TLE2, ANO8, C1QTNF8, SMAD6, TSEN54

Transcription factor: IRX3 (iroquois homeobox 3)
